# Bromide

Organism: Homo sapiens
Source: Harmonizome dataset HMDB Metabolites of Enzymes
Set type: metabolite
Association: protein-metabolite associations by manual literature curation
Measurement: association by literature curation

A monoatomic bromine that has formula Br. (Chemical Entities of Biological Interest Ontology, CHEBI_15858)

Genes (19):
- GSTA1 (glutathione S-transferase alpha 1)
- GSTA2 (glutathione S-transferase alpha 2)
- GSTA3 (glutathione S-transferase alpha 3)
- GSTA4 (glutathione S-transferase alpha 4)
- GSTA5 (glutathione S-transferase alpha 5)
- GSTK1 (glutathione S-transferase kappa 1)
- GSTM1 (glutathione S-transferase mu 1)
- GSTM2 (glutathione S-transferase mu 2)
- GSTM3 (glutathione S-transferase mu 3)
- GSTM4 (glutathione S-transferase mu 4)
- GSTM5 (glutathione S-transferase mu 5)
- GSTO1 (glutathione S-transferase omega 1)
- GSTO2 (glutathione S-transferase omega 2)
- GSTP1 (glutathione S-transferase pi 1)
- GSTT1 (glutathione S-transferase theta 1)
- GSTT2B (glutathione S-transferase theta 2B)
- MGST1 (microsomal glutathione S-transferase 1)
- MGST2 (microsomal glutathione S-transferase 2)
- MGST3 (microsomal glutathione S-transferase 3)

Link: http://www.hmdb.ca/metabolites/HMDB02500
